Gene list: PMC7823074-ciaa751 Suppl Supplementary Table 3.xlsx-Up-reg In TB-only-Ensembl ID
Species: Homo sapiens
Database: Enrichr library Rummagene signatures
Study: PMC7823074
Set type: gene sets mined from supplementary tables of open-access papers
Resource: https://rummagene.com/

Labelled up (276):
ACO1, ACP2, AIM2, ANKRD22, APOL1, APOL2, APOL6, ASPHD2, ATF3, ATG3, B2M, BAIAP2L1, BAK1, BATF2, BLVRA, BST2, BTN2A1, BTN2A2, BTN2A3P, C1QA, C1QB, C1QC, C2, C3AR1, CACNA1E,
CALHM6, CASP1, CASP4, CASP5, CASP7, CC2D2A, CCDC194, CCDC71L, CCR1, CCR2, CCRL2, CD274, CD300C, CD300E, CD33, CD36, CD86, CDC42BPA, CDCP1, CDH23, CFAP97D1, CHMP5, CLEC12A, CLEC1B, CLEC4D,
CMPK2, CMTM3, CMTR1, CNIH4, CPVL, CREG1, CSF1, CTSL, CTSV, CYBB, CYREN, CYSLTR1, DAPP1, DDX60, DHRS9, DISC1, DNAH17, DRAM1, DTX3L, DUSP3, DYNLT1, EIF2AK2, EIF4E3, EPSTI1, ERP44,
EXOC3L1, FAM110B, FAM111A, FAM20A, FAM8A1, FBXL5, FBXO39, FBXO6, FCGR1A, FCGR1BP, FFAR3, FGD2, FGF13, FHDC1, FLVCR2, FMNL2, FRMD3, GADD45B, GALM, GAS6, GASK1B, GBP1, GBP2, GBP3, GBP5,
GCH1, GIMAP4, GLRX, GPR27, GPR42, GRAMD1B, GRIN3A, GSTO1, H1-0, H2BC18, H2BC5, HGF, IDH1, IFI27, IFI27L1, IFI27L2, IFI35, IFI44, IFI44L, IFIH1, IFIT2, IFIT3, IGF2BP3, IL15, IL27,
IL31RA, IRF7, ISG15, ITGA7, JAK2, KCNJ15, KIAA1958, KLHDC7B, KLHDC8B, KYNU, LAP3, LGALS3BP, LHFPL2, LIPM, LMNB1, LMO2, LONRF3, LY6E, LYRM1, LYZ, MAFB, MARCHF1, MCTS1, MILR1, MMP8,
MNDA, MOV10, MR1, MS4A4A, MS4A4E, MS4A6A, MS4A6E, MSR1, MT1X, MT2A, MTHFD2, NMI, NRN1, NT5C3A, NTNG2, NUB1, NUPR1, OAS1, OAS3, OASL, OTOF, P2RY14, PANK2, PARP11, PARP12,
PARP14, PARP9, PDCD1LG2, PHF11, PLA2G4A, PLAC8, PLSCR1, POLB, PRR16, PRRG4, PSME2, PSTPIP2, PTGFR, PYHIN1, RAB12, RAB13, RAB34, RAB8A, RCN1, RIGI, RMI2, RNF114, RNF213, RSAD2, RTP4,
RUFY4, SAMD4A, SAMD9L, SAMSN1, SAT1, SCARB2, SCARF1, SCIMP, SCO1, SDC3, SEPTIN4, SERPING1, SESTD1, SEZ6, SIGLEC1, SIGLEC10, SIGLEC11, SIGLEC16, SIGLEC24P, SIGLEC6, SIGLECL1, SLC24A4, SLC49A3, SLITRK4, SMARCD3,
SMCO4, SMTNL1, SOCS3, SP100, SP140, SP140L, SPATS2L, SQOR, SRBD1, STAB1, STAT1, STAT2, STOML1, TAP1, TAP2, TBC1D8, TCN2, TFEC, TGM2, TIFA, TIMM10, TLR5, TLR7, TMEM106A, TMEM140,
TMEM150B, TMEM268, TNFAIP6, TNFSF10, TNFSF13B, TOR1A, TOR1B, TRAFD1, TRIM25, TRIM38, TRIM56, TRIM6, TRIM69, UBE2A, UBE2L6, VAMP5, VCAN, VRK2, WDFY1, WSB1, XAF1, YPEL4, ZBP1, ZCCHC2, ZCCHC9,
ZNF438
